Organism: Gallus gallus
Source: Gene Ontology annotations
Aspect: molecular function
Evidence codes: IBA biological aspect of ancestor; IEA electronic annotation

Genes annotated directly (2):
- PDP1 (pyruvate dehyrogenase phosphatase catalytic subunit 1): enables, IEA
- PDP2 (pyruvate dehyrogenase phosphatase catalytic subunit 2): enables, IBA; IEA

GO term: [pyruvate dehydrogenase (acetyl-transferring)]-phosphatase activity
Catalysis of the reaction: O-phospho-L-seryl-[pyruvate dehydrogenase E1 alpha subunit] + H2O = L-seryl-[pyruvate dehydrogenase E1 alpha subunit] + phosphate.
Identifier: GO:0004741
Synonyms: [pyruvate dehydrogenase (lipoamide)] phosphatase activity; [pyruvate dehydrogenase (lipoamide)] phosphatase, intrinsic catalyst activity; pyruvate dehydrogenase (lipoamide) phosphatase activity
Parent terms: is a protein serine/threonine phosphatase activity
